positive regulation of glial cell proliferation
Mus musculus, Gene Ontology annotations

Any process that activates or increases the rate or extent of glial cell proliferation.

Identifier: GO:0060252
Parent terms: is a positive regulation of cell population proliferation; is a positive regulation of gliogenesis; is a regulation of glial cell proliferation
Regulates: positively regulates glial cell proliferation
Child terms with annotated genes: positive regulation of Schwann cell proliferation (4)
Aspect: biological process
Evidence codes: IDA direct assay; IEA electronic annotation; IMP mutant phenotype; ISO sequence orthology; ISS sequence or structural similarity

Genes annotated directly (7):
- Atxn1 (ataxin 1): acts upstream of or within, IMP PMID:20531390
- Il1b (interleukin 1 beta): involved in, IEA; ISO
- Plag1 (pleiomorphic adenoma gene 1): involved in, IDA PMID:19808959
- Prkch (protein kinase C, eta): involved in, ISS; IEA; ISO
- Prkci (protein kinase C, iota): involved in, ISS; IEA; ISO
- Tnf (tumor necrosis factor): involved in, IEA; ISO
- Ufl1 (UFM1 specific ligase 1): acts upstream of or within, IDA PMID:20531390; IMP PMID:20531390

Genes annotated directly: involved in, ISO; IEA (8):
- Gfap (glial fibrillary acidic protein)
- Ppp1cc (protein phosphatase 1 catalytic subunit gamma)
- Slc7a5 (solute carrier family 7 (cationic amino acid transporter, y+ system), member 5)
- Tspo (translocator protein)
- Cysltr1 (cysteinyl leukotriene receptor 1)
- Lta (lymphotoxin A)
- E2f1 (E2F transcription factor 1)
- Myb (Myb proto-oncogene, transcription factor)

Genes annotated directly: involved in, ISO (11):
Arrb2, Egfr, Etv5, Flt1, Igf1, Il6, Lyn, Mtor, Myc, Ptk2, Vim

Further genes annotated to more specific terms (3):
Fgf9, Nrg1, Runx2
